transcription initiation from RNA polymerase II promoter (GO:0006367)
Caenorhabditis elegans, WormEnrichr library Coexpression Predicted GO Biological Process 2018

Set type: genes predicted for the term from their co-expression with genes already linked to it

Genes (52):
- lin-37 (uncharacterized protein)
- mrg-1 (Mortality factor related protein 1)
- rad-51 (DNA repair protein RAD51 homolog)
- bub-3 (Mitotic checkpoint protein bub-3)
- bud-31 (Protein BUD31 homolog)
- mei-1 (Meiotic spindle formation protein mei-1)
- mcm-7 (DNA replication licensing factor MCM7)
- hel-1 (Spliceosome RNA helicase DDX39B homolog)
- mcm-10 (Protein MCM10 homolog)
- cyn-10 (Peptidyl-prolyl cis-trans isomerase 10)
- pcn-1 (Proliferating cell nuclear antigen)
- pmlr-1 (FHA domain-containing protein)
- snrp-3 (U1 small nuclear ribonucleoprotein C)
- gut-2 (U6 snRNA-associated Sm-like protein LSm2)
- ran-1 (GTP-binding nuclear protein ran-1)
- cdk-1 (Cyclin-dependent kinase 1)
- mdf-2 (HORMA domain-containing protein;Mitotic spindle assembly checkpoint protein MAD2A)
- ari-1.2 (RBR-type E3 ubiquitin transferase)
- lin-53 (putative histone-binding protein lin-53)
- ssup-72 (RNA polymerase II subunit A C-terminal domain phosphatase ssup-72)
- apc-11 (Anaphase-promoting complex subunit 11)
- ung-1 (Uracil-DNA glycosylase)
- T19H12.2 (Acidic leucine-rich nuclear phosphoprotein 32-related protein 2)
- sut-6 (FHA domain-containing protein)
- efl-1 (E2F/DP family winged-helix DNA-binding domain-containing protein)
- lin-52 (Protein lin-52)
- rfc-3 (Replication factor C subunit 3)
- dscc-1 (Sister chromatid cohesion protein DCC1)
- pen-2 (Gamma-secretase subunit pen-2)
- pqbp-1.1 (WW domain-containing protein)
- npp-18 (Nucleoporin SEH1)
- spt-4 (Transcription elongation factor SPT4)
- tsp-12 (Tetraspanin-12)
- psf-1 (putative DNA replication complex GINS protein PSF1)
- act-2 (Actin-2)
- rpa-2 (Replication protein A C-terminal domain-containing protein)
- gtf-2F2 (General transcription factor IIF subunit 2)
- kbp-2 (Mediator of RNA polymerase II transcription subunit 21)
- eri-5 (Protein kinase domain-containing protein;Tudor domain-containing protein)
- K08E4.2 (Glycolipid transfer protein domain-containing protein)
- mis-12 (uncharacterized protein)
- kbp-1 (KNL (kinetochore null) Binding Protein)
- crn-1 (Flap endonuclease 1)
- cyb-1 (G2/mitotic-specific cyclin-B1)
- F56F11.4 (AAA+ ATPase domain-containing protein)
- H35B03.2 (Ribonuclease P protein subunit p30)
- lin-54 (CRC domain-containing protein;Protein lin-54)
- dxbp-1 (DNA/RNA-binding protein Kin17 WH-like domain-containing protein)
- ari-1.4 (Ariadne domain-containing protein;RBR-type E3 ubiquitin transferase)
- tipn-1 (Protein TIPIN homolog)
- fndc-1 (FUN14 domain-containing protein fndc-1)
- psf-2 (putative DNA replication complex GINS protein PSF2)
